Compounds and their targets, Probes & Drugs
Organism: Homo sapiens

PD062564: FFP (biochemical pActivity 4.25)
GBR-12783: FFP (biochemical pActivity 4.25)
L-BMAA HYDROCHLORIDE: FFP (biochemical pActivity 4.25)
PD230384: FFP (biochemical pActivity 4.25)
PD231255: FFP (biochemical pActivity 4.25)
CAY10761: FFP (biochemical pActivity 4.25); FBA (biochemical pActivity 5.35); PPO2 (biochemical pActivity 5.72)
PD241498: FFP (biochemical pActivity 4.25); FFAR4 (cellular pActivity 6.1)
(RS)-APICA: FFP (biochemical pActivity 4.25); GRM2 (biochemical pActivity 4.52)
DIDECYLDIMETHYLAMMONIUM: FFP (biochemical pActivity 4.25); HTT (biochemical pActivity 4.95); RORC (biochemical pActivity 4.65)
GLISOXEPIDE: FFP (biochemical pActivity 4.25); KCNJ8 (inhibitor); KCNJ10 (blocker)
PD071290: FFP (biochemical pActivity 4.25); KMT2A (biochemical pActivity 4.45); MEN1 (biochemical pActivity 4.45)
PD226934: FFP (biochemical pActivity 4.25); RORC (biochemical pActivity 5.82); AMPC (biochemical pActivity 6.25)
PD232405: FFP (biochemical pActivity 4.25); TGR (biochemical pActivity 4.85)
CFTRinh 172: FFP (biochemical pActivity 4.3)
FUDOSTEINE: FFP (biochemical pActivity 4.3)
SULFATHIOUREA: FFP (biochemical pActivity 4.3)
ML099 Analog: FFP (biochemical pActivity 4.3)
Cis-ACBD: FFP (biochemical pActivity 4.3)
Epocelin: FFP (biochemical pActivity 4.3)
PD200234: FFP (biochemical pActivity 4.3)
PD230290: FFP (biochemical pActivity 4.3)
PD232378: FFP (biochemical pActivity 4.3)
PD061682: FFP (biochemical pActivity 4.3); ALDH1A1 (biochemical pActivity 4.85)
DCG IV: FFP (biochemical pActivity 4.3); ALDH1A1 (biochemical pActivity 5.45)
PD232382: FFP (biochemical pActivity 4.3); AMPC (biochemical pActivity 5.35); HSD17B10 (biochemical pActivity 4.8)
DL-Selenomethionine: FFP (biochemical pActivity 4.3); LMNA (biochemical pActivity 6.2); ALDH1A1 (biochemical pActivity 4.4)
TRITIOZINE: FFP (biochemical pActivity 4.3); MAPT (biochemical pActivity 4.55)
Methyl 2,5-dihydroxycinnamate: FFP (biochemical pActivity 4.3); MAPT (biochemical pActivity 4.6); ALDH1A1 (biochemical pActivity 4.55)
PD232497: FFP (biochemical pActivity 4.3); MAZF (biochemical pActivity 5.02); TGR (biochemical pActivity 4.3)
IBUFENAC: FFP (biochemical pActivity 4.3); PTGS2 (biochemical pActivity 5.26); PTGS1 (inhibitor; drug target)
PD228809: FFP (biochemical pActivity 4.3); RORC (biochemical pActivity 4.45); SKA (biochemical pActivity 5.05)
ACONIAZIDE: FFP (biochemical pActivity 4.3); TDP1 (biochemical pActivity 4.3)
GAMS: FFP (biochemical pActivity 4.3); TDP1 (biochemical pActivity 4.4)
PD233902: FFP (biochemical pActivity 4.3); TGR (biochemical pActivity 4.3)
PD230318: FFP (biochemical pActivity 4.3); TGR (biochemical pActivity 4.3); AMPC (biochemical pActivity 4.4)
PD230684: FFP (biochemical pActivity 4.3); USP2 (biochemical pActivity 5.5); RORC (biochemical pActivity 5.0)
LIDOFENIN: FFP (biochemical pActivity 4.35)
D-proline: FFP (biochemical pActivity 4.35)
L-valine: FFP (biochemical pActivity 4.35)
PD228169: FFP (biochemical pActivity 4.35)
